pronephric nephron development
Homo sapiens, miEAA, miRPathDB GO Biological process mature

microRNAs (2):
- hsa-miR-18a-5p
- hsa-miR-18b-5p
